Organism: Homo sapiens
Source: Harmonizome dataset Pathway Commons Protein-Protein Interactions
Set type: interacting protein
Association: protein-protein associations from low-throughput or high-throughput protein-protein interaction data
Measurement: association by data aggregation

Genes (33):
AMOT, ANKRD28, ANKRD44, ANKRD52, CDC37, DOCK6, DOCK8, DST, EIF4A3, IPO11, LATS1, LATS2, LRCH1, LRCH2, LRCH3, MAGOH, MAP4K4, MOB1A, MOB1B, NDRG2, NRDC, PPP6C, PPP6R1, PPP6R2, PRSS1,
PTPN14, RASSF5, SAV1, STK3, STK38, STK38L, STK4, UBC

Gene set: MOB2
MOB kinase activator 2.  (NCBI Entrez Gene Database, 81532)
Link: http://www.ncbi.nlm.nih.gov/gene/81532
